# positive regulation of G2/MI transition of meiotic cell cycle (GO:0110032)

Organism: Homo sapiens
Source: miEAA, GO Annotations indirect mature

microRNAs (91):
- hsa-miR-6791-3p
- hsa-miR-26b-5p
- hsa-miR-1268b
- hsa-miR-642a-3p
- hsa-let-7b-5p
- hsa-miR-425-5p
- hsa-miR-140-3p
- hsa-miR-1268a
- hsa-miR-16-5p
- hsa-miR-4770
- hsa-miR-4708-5p
- hsa-miR-624-5p
- hsa-miR-4524b-5p
- hsa-miR-3148
- hsa-miR-296-3p
- hsa-miR-148a-3p
- hsa-miR-520a-5p
- hsa-miR-744-5p
- hsa-miR-194-3p
- hsa-miR-4524a-5p
- hsa-miR-4323
- hsa-miR-668-5p
- hsa-miR-142-3p
- hsa-miR-642b-3p
- hsa-miR-3907
- hsa-miR-6728-5p
- hsa-miR-6744-5p
- hsa-miR-510-5p
- hsa-miR-15a-5p
- hsa-miR-6507-3p
- hsa-miR-593-5p
- hsa-miR-7-5p
- hsa-miR-1200
- hsa-miR-18a-3p
- hsa-miR-424-5p
- hsa-miR-544b
- hsa-miR-3065-3p
- hsa-miR-584-3p
- hsa-miR-26a-1-3p
- hsa-miR-195-3p
- hsa-miR-503-5p
- hsa-miR-192-5p
- hsa-miR-4791
- hsa-miR-3201
- hsa-miR-877-3p
- hsa-miR-4733-3p
- hsa-miR-526b-5p
- hsa-miR-512-5p
- hsa-miR-5186
- hsa-miR-497-5p
- hsa-miR-6838-5p
- hsa-let-7c-5p
- hsa-miR-365a-3p
- hsa-miR-3120-3p
- hsa-miR-4324
- hsa-miR-98-5p
- hsa-miR-3138
- hsa-miR-103a-3p
- hsa-miR-449b-5p
- hsa-miR-449a
- hsa-miR-1281
- hsa-miR-8076
- hsa-miR-92a-3p
- hsa-miR-21-5p
- hsa-miR-484
- hsa-miR-34a-5p
- hsa-miR-141-3p
- hsa-miR-3121-3p
- hsa-miR-4803
- hsa-miR-585-3p
- hsa-miR-525-5p
- hsa-miR-770-5p
- hsa-let-7i-5p
- hsa-miR-5187-5p
- hsa-miR-651-3p
- hsa-miR-6088
- hsa-miR-5693
- hsa-miR-15b-5p
- hsa-let-7a-5p
- hsa-miR-3662
- hsa-miR-6804-5p
- hsa-miR-892c-5p
- hsa-miR-143-3p
- hsa-miR-195-5p
- hsa-miR-221-3p
- hsa-miR-6829-3p
- hsa-miR-3688-3p
- hsa-miR-193b-3p
- hsa-miR-5584-3p
- hsa-miR-16-2-3p
- hsa-miR-4712-5p
